resistance to chemicals: decreased (fenofibrate)
Saccharomyces cerevisiae S288C, Saccharomyces Genome Database phenotype annotations

Parent terms: is a resistance to chemicals: decreased

Genes whose perturbation gives this phenotype (4):
- NEW1 (New1p): reduction of function, systematic mutation set PMID:34663920
- SIC1 (cyclin-dependent protein serine/threonine kinase inhibiting protein SIC1): reduction of function, systematic mutation set PMID:34663920
- SQS1 (Sqs1p): reduction of function, systematic mutation set PMID:34663920
- SWI3 (Swi3p): reduction of function, systematic mutation set PMID:34663920
